Organism: Homo sapiens
Source: DoRothEA, low-confidence levels D and E
Confidence scale: A (highest, curated) to E (lowest, predicted from motifs or co-expression)

Confidence E, negative mode of regulation (735):
NCOA2, DNAJC21, EPS15, ARID4A, S100A16, DPCD, DEK, TMED9, ADH5, ZNF704, SETD7, GPNMB, TRAK2, RBL2, RHOT1, ALDH6A1, RAP1A, MAML3, LDAF1, CRTAP, FBXW9, PPP4C, AOX1, MTMR12, FDPS,
GALNT15, CCNG1, KLF11, HERC3, RAB12, OSBPL1A, DIXDC1, PNKP, ITPR1, NDUFB1, ZHX3, P2RY6, SIRT1, ANKRD40, ARPP19, SEPTIN10, DIP2C, CCNI, FOXJ2, CAPN15, BCL2L13, NDUFA13, SLC25A22, ITSN1, IFI35,
PJA2, CHMP3, DSTYK, PPM1A, EME2, CHM, HMBS, RAB4B, PTPRM, BCL2L2, ACAP3, NBR1, ANTXR2, CNPY2, CHPT1, PDGFD, ARFGEF2, RERE, RAP2C, HBP1, MOAP1, ATG2B, DYM, JMY, MMAB,
CREBL2, FBXO32, CPNE3, POLD2, SDF2L1, ROR1, KLHL20, PDZRN3, HSD17B11, FBXL17, YPEL1, CUL1, LRCH1, ADH1B, VPS9D1, B4GALT7, INSR, NDUFS6, JTB, TXNDC16, METTL1, PPARA, ABCA1, DSE, PREB,
PSMG3, CFL2, GHR, MPDU1, G3BP2, MLF2, SH3D19, ABCB7, PSMB10, DYNC2I2, COL27A1, LMNB2, ARFRP1, ZBTB38, MAN1A2, GALE, ZFR, SAP130, STK24, PHKG2, PFDN6, TARS3, EFHD1, DDX49, ATE1,
NCOA1, ATOSA, PPP2R3A, DNPH1, IPO4, NAT9, H2AZ2, OTUD7B, CDC37, USP27X, SLC38A5, MIMS2, LHFPL6, SOX5, PRKN, MEF2D, PUM2, RAD21, LSM7, THRB, TMEM258, ATP5MF, CAMLG, TMEM192, DPM2,
ZFP91, MYCBP2, HIPK3, MRPL28, PLEKHJ1, FKBP11, SMPD2, SVIL, GSS, OSBPL9, MTURN, PPP1CA, KLHL7, PARD3B, INO80C, SCO2, ABHD11, HECA, TNS1, TRMT1, SERINC1, MAP1LC3B, ALDH2, B4GALT2, RHBDD3,
USF3, ARB2A, DENND4C, CYBRD1, TRABD, ARID1B, MEF2A, THOC6, ATP5MJ, MRPL17, NDUFA3, GFRA1, WASF3, MMGT1, SECISBP2L, SERINC3, WDFY3, RASSF3, MAMDC2, ATP13A2, PPP3CB, DIAPH2, NAA10, ARPC4, PHF20,
PTPN11, C1orf21, B3GAT3, NID1, AGTRAP, HNRNPUL1, HIPK1, BCL2L11, SEC62, GSN, FARSB, PLAC9, EFCAB14, PINK1, PPP1R16A, UBXN7, CYP2U1, ATP5MC1, TIMM8B, SIRT6, NIPSNAP2, MRPL24, PRELP, G6PC3, FAM8A1,
RNF38, TMEM214, PLXDC2, APBB2, BTG1, MSRB3, GNA13, KIAA1143, SIN3A, FUOM, CEP120, ANO6, YIPF2, WBP4, PFKFB4, HM13, RB1CC1, CEP350, DIS3L, CNBP, CRELD2, ANGPTL1, PDZD2, WDR47, MFSD12,
EIF3A, COPE, OSBPL8, REEP3, CXCL1, RMND5A, FBLN5, WIPF1, ESYT2, IRS2, PFAS, PTPN14, MRPL12, PRKAR2A, PUS1, HSD3B7, ILRUN, LIFR, KATNB1, ITPA, MVD, RPRD2, BNIP3L, QTRT1, SRGAP2C,
DCTPP1, MBNL1, DST, RUVBL2, GMPPA, CHRAC1, STAG2, TMEM170B, RABGAP1, QKI, PPP1R14B, CHID1, PSME2, SCAMP1, SOS2, PAIP2, STAG1, AURKAIP1, HECTD1, USP13, SEC61B, USP34, PCGF5, PRICKLE3, PTPRK,
ATP9A, JPT1, SLAIN2, PPM1B, TAB2, UBE4B, MIB1, PARD3, FOXO1, RANBP9, TPRG1L, CCDC50, APOO, VEZF1, PCDHGB7, SAMD8, KMT2C, FBXL3, FTO, DDX41, SERF2, MPI, RAI2, YPEL2, AMFR,
C19orf48P, KDSR, LIMCH1, ROCK1, ACY1, FAAP100, TMEM245, ADAM9, NDRG2, NOP16, ANG, MFSD6, ARHGEF12, SPARCL1, GLYCTK, CERT1, CCDC167, ARMC6, FAM168B, PPP6C, KDM3B, VPS13D, LAMA2, BBX, KIF13A,
TAF10, EFR3A, USP24, CAB39, MCTS1, FLAD1, TOPORS, AHNAK, TOR1AIP1, TBC1D2B, SASH1, KLHL24, EIF4B, BRD3, PHPT1, TTC33, NEK7, PARVA, C1orf122, BLTP1, SRGAP2B, APRT, CHD6, KLF12, NFE2L1,
RNF13, PTPA, MTSS1, UBXN8, DOCK11, ZYG11B, DUS2, ANAPC7, TMEM234, MPP7, ABCB8, LPP, OPTN, PIK3R1, GMPPB, ZBTB44, NEO1, COPS2, TBL1X, WWP1, PPIB, CREG1, SUN2, SELENOP, GID4,
POMGNT1, PGRMC2, PKMYT1, TSPAN8, ASAH1, TRAF4, TGFBR3, FIBP, ALYREF, ZMYND11, ATAD3A, RCAN2, EIF4E3, ATRX, NEXN, RIN1, ZRANB1, SLMAP, PPCDC, C1QTNF7, MRPL20, PPP2R5C, GNS, EPM2A, SORBS1,
UVRAG, PPP1CB, ARHGAP24, UBE4A, VKORC1L1, SESTD1, CALD1, GINM1, ZNF513, DCAF6, SYF2, USP53, SLU7, RAB5B, FAXDC2, LIN52, ULK2, WDR18, ELF1, MARF1, PKM, TFDP2, ST13, LSM4, CPED1,
SVEP1, RUVBL1, TACC1, ADCY2, SMAD4, KAT2B, CCDC91, FAM13B, NPM3, CLIP3, SMARCA2, RAPGEF2, AFF1, BNIP1, FBXW11, MKRN1, SENP2, HOOK3, YIF1B, DYNC1H1, INPP5A, RSF1, USP25, TEAD1, SETD3,
HIBADH, ACVR1, SYNE2, CBLL1, MBTPS1, KTN1, ABCA6, ANTXR1, UCHL3, NCLN, MYLK, LNPEP, TMEM132C, CDK19, OXR1, TFG, STK26, EIF3L, CREBBP, ISCA1, ZFHX3, CAT, CFL1, MXI1, CRTC3,
CDC42BPB, CGREF1, CRIM1, SEC13, UTRN, CELF2, YAP1, EPB41L5, FOXO4, CSDE1, LANCL1, H2AX, EPHB2, CEP68, CERS6, PYCR3, SNRPD1, EIF4EBP2, COQ4, YPEL5, BMPR1A, OTUB1, AKT3, TMEM43, PTGES2,
TMEM47, FHL5, CTSK, KAT6B, AKR1A1, PSENEN, CHURC1, SLC25A39, KANK2, SNRPF, CCSER2, PDSS1, SLC50A1, PGM5, PIK3CA, IGF2R, IGF1R, MAN1A1, CNST, RAB23, MBD5, HERPUD2, PFN1, JAZF1, LARGE1,
PEX19, NFIA, RANBP1, FASTK, THOP1, BACE1, TXNDC17, ZFYVE9, MAOA, SH3BGRL, POP5, CCDC69, RALBP1, MOB3B, RHOQ, MRPL52, MSTO1, UBA2, TOMM20, RRAGD, LAMC1, PALLD, CAB39L, NFATC3, MECP2,
MYOCD, FBXO21, MBTPS2, B9D1, LIPG, UBL3, ASH1L, PRKAG2, SLC9A6, PTPRA, PDGFC, PLCL1, SLC2A6, CALCOCO2, SDSL, C8orf88, BAX, CILK1, SELENOH, FYCO1, RAB3GAP1, LMBRD1, YIF1A, LRRC73, BMPR2,
DMD, EIPR1, UQCC2, PYCR1, MEGF9, UQCRQ, ARHGAP10, QTMAN, ZNF106, ADAMTS14, SGCB, BOP1, FXR1, FEM1B, SEC61G, SLIRP, FAM174C, SRGAP2, WDR4, RAB4A, ARHGAP21, DTYMK, NCKAP1, CDS2, NAP1L1,
HIVEP2, MINDY2, DUS1L, ABLIM1, SH3BGRL3, SLC5A6, RTF1, EGFR, TMTC1, ACAT1, BTBD7, ADAT2, LMOD1, MAML2, RNASE4, CAPZA2, CLN6, ARL2BP, SRA1, ANAPC11, MAP1B, KIDINS220, TMEM252, MKLN1, MTFP1,
DHX40, TIMM13, AK2, SCRN1, CUL3, YY1, MYO9A, KLF3, TCEA1, ATXN1L, LYPLA2, JAK1, ARIH1, CCNY, SERPINH1, CCDC28B, MAP7D3, DSTN, AARS2, PPP1R12B, TGOLN2, GALK1, TMEM208, COPZ1, COMMD1,
ERC1, PKD2, NTN4, ZBTB4, LRRK2, CDYL, KIF1B, RNF11, CAST, SAP30L, UBR3, JAK2, VAMP3, MARCHF8, SKA2, PBLD, CAV1, FOXO3, ICE1, JMJD1C, WASL, RORA, CLASP1, ISOC2, NME1,
C1orf159, FAM13C, MAPK1, B3GALNT2, LATS2, SCAPER, WDR77, PAK2, ARHGAP35, TRAPPC14, LSM14A, WNK1, SBF2, ITGAV, SEC61A1, ARPC1B, ADAMTS5, CFAP119, AK3, MITF, TAF3, MED13L, TBC1D5, LIMD2, ARHGAP39,
PPM1L, SNX29, AGO4, FAM20B, CIB1, LDLRAD4, CD302, SETD2, NDUFB2, LEPROT

Transcription factor: FOXN3 (forkhead box N3)
